Organism: Homo sapiens
Source: Enrichr library TISSUES Curated 2025 (part 1 of 3)
Set type: genes or proteins expressed in a tissue or cell type
Resource: https://tissues.jensenlab.org/Search

Genes (9218):
KCNQ5 HDAC8 RNF114 A2ML1 SPPL2C COPS2 TEPSIN CYLC2 MTG1 GPR75-ASB3 S100A6 TMC5 THAP2 MEIOC RAB5C VPS13A EDC4 MAP3K7 KCNU1 KIF22 ATP1A2 SMC5 NECAP1 DCTN2 NUP42
KIF2C SCARB2 TSKU IFNA2 RABL6 AMOTL1 AUNIP POU5F2 HAO2 CYP4F12 FAM13B AFAP1L2 RITA1 SLC7A4 XRN1 FXR1 ACTR8 ELAPOR2 ZNF571 TDRD12 TSSK1B UBE2K KCNV1 SNRPG PAFAH1B1
PGLYRP2 USP46 NEK6 ADCY5 UTP15 COPS7A B3GALNT1 MBOAT2 SCAF4 LEPROT TCP11 HMG20A LAMC2 VSIG2 TACC1 CENPB RABGAP1 STARD9 AAGAB CHIC1 ECM1 MAGEB4 TXNDC11 SLC29A1 CTDSP1
POFUT2 MFSD1 RTL10 DYRK3 FXYD1 ELP5 SERPINB5 FNBP1 RPS6KC1 PLIN4 CCDC9B DAG1 PRDM9 DNMT3B EPC1 GFER NCKAP5 LRRC27 SPAG8 SPATS2 PPP4R2 OTUD5 ASB5 RBM12 COLEC10
CCL11 SP8 BTG3 L3MBTL3 SYT8 SLC45A4 ARHGEF7 SIAH1 CFAP221 STAT5A VKORC1 GRPEL1 INO80B SLC30A7 TMEM177 ARID2 ZSCAN26 ZDHHC16 ARL8A DSPP OSCP1 DDB2 SYPL2 SRP68 ABCG2
ACKR3 FAM47E-STBD1 SLC5A2 KIF18B RNF38 CIBAR1 GSN PARP6 MFAP3L LDLRAD3 CATSPER1 CPNE4 TEAD4 NFKBIA SPATA31D3 BAG1 WIPF2 ESRRG ZNF479 ZNF395 SNX18 FAM107A RBL1 DHRS3 B4GALNT2
NLRP5 ITM2B ZBTB26 DCAF15 CGAS EBAG9 UBE3D MRPS35 FRAT2 FRMD8 MUCL3 THOC5 MTARC2 GALNT11 CIZ1 MYH9 MIMS2 UBE2W EXOC4 RPL32 LATS2 SLC38A12 FBXW2 ERLN PRPH2
DHDDS CDH12 BBS4 SH2D3C TMEM88 NAXD PTCD2 ADD2 ZNF280C CHMP6 ARHGAP11A GJA5 MPV17L ARL2BP MYOF ECHDC3 POGLUT3 HCST ATP10A RHBDF2 TRIM45 USF3 ATP5F1B HMG20B SLC38A9
INVS BCDIN3D SAMD10 NID1 DFFA HARS1 RHOBTB1 RHBDL2 MADCAM1 TMEM43 EPHX1 UGT2B7 NUP35 CENPC PELI3 CSNK1G2 DIABLO L3MBTL4 NOC4L ZC3HC1 PABPN1L NIT2 DUSP9 MCMBP QARS1
MYADM PARP3 F3 PSMA4 SPTAN1 RBP5 ABI3BP RTF1 TRAM2 INIP MAP2K5 NEK5 CLUH PSMC6 GPR160 NUGGC CDHR1 SMAD1 FKBP2 EFCAB14 GPRIN1 MFAP3 ADCYAP1R1 CBFA2T2 MAX
CCDC102A DDX56 ECI2 CFL2 STRADB PRICKLE2 CHSY3 SLC22A8 GALNT18 CKAP2 INPP4A POLR1B INSL3 ERN1 OR8K1 PROX2 ALDH18A1 ZNF440 PABIR1 ING1 EEF1G QPCTL GATA2 CXCL16 MAPKAPK5
CCDC47 PLEKHG4 DMTF1 PLVAP AP1G1 GLUL RBM25 RNF40 INTS8 GTPBP4 VPS26B CCKBR NDUFA11 RNF168 TRIM41 CC2D1A CCDC110 NANOS1 LIMK1 DPYS MIURF SVEP1 SLPI POLR2H NPPA
PTH1R TMEM42 RPS11 PFDN2 CERKL TMEM63C PSPH CAB39 WFDC2 DLEC1 SMIM14 B3GLCT ACVRL1 DENND4A SPATA31F1 ARHGAP20 SMAD4 LRRC19 RORC NRXN3 ABHD17A CARD16 GIMAP4 EIF2S2 EDDM3B
FN1 AQR HAAO HOXB4 ZNF764 CNPPD1 ACO2 MAD2L1 ATG9B GOLGA4 ADNP CCDC146 EXOSC3 ABRAXAS1 EXPH5 LIPG ZNRD2 CEBPB IFITM1 SF1 CCDC198 PALLD XRRA1 DMRT3 MSTO1
ZRANB3 MAP2K6 DLGAP1 DEGS1 FGGY PIGT MITF KLRC1 GNL2 GDF15 SPAG11A E2F7 EXT1 LMBRD1 ZNF433 ZNF776 ECE1 GNPDA2 GALNTL5 COQ8B ABCC8 TMEM9 PRPF18 CATSPERD SPEM2
GRPEL2 LIPE ITGB6 XKR9 KDF1 OR8D2 KLKB1 PLTP COL9A2 MATR3 SPC25 ZNF550 SLC3A1 EPHB3 OR10A3 YY1AP1 KIF15 USP20 RCE1 POLD4 BCL9L CSAG1 PPP2R2D ZNF322 CAMSAP3
NSUN7 GATAD2A AMY2B WDFY2 NETO2 DDX1 ERGIC2 CAMSAP2 MIS18BP1 ELMOD2 KIF2B REM2 MELK ARL6IP1 QRSL1 LDLRAD4 MAPRE3 SEC23IP HNRNPC FSTL5 DYNC1LI2 PCNX4 ABCA12 IQUB PLCXD3
FEZF1 NXF3 NR2F2 PPP4R1 NELFE KLK13 ACSF2 ACTR5 GGA2 MORF4L2 RPS21 TTYH2 SLFN13 ELF3 NF1 TMEM135 PPEF1 KHNYN SLC34A1 KLHL3 PHTF2 DCTD EIF2S3B ANTXR1 CRYZL1
DNMT3A JTB PRRX2 SACS HINT2 MRPS6 VAV2 LOC100288966 ETF1 TNP1 PYROXD1 ATAD5 SGPL1 FAM185A BFSP1 TRIM9 SPHK1 ZUP1 PIK3R1 RECQL4 AMOT CAVIN1 PPP2CB EZH1 RAB22A
RFFL RSPH10B2 ACAD9 TSC22D3 SHISA5 TWF1 FGF8 CLDN19 HIF3A MAP4K3 PI4K2B HACL2 DEPTOR GLIPR1 ZNF765 FSD1 ABCC11 SETX OOSP2 ZNF281 SIRPD ACSBG2 ZNF213 EXO1 DNLZ
NSUN5 NMI SLC6A6 ZNF746 MOSPD1 MYCBP EVPLL GPRC5B NDUFB7 PASD1 LRRC34 PPM1G LYPD1 NKD1 XCL2 GLO1 ATXN7 SSX2IP CWC15 ARHGAP5 FAM209A NYNRIN ETNK2 GALNS TAGLN2
OR52D1 RBMXL2 KLHDC2 NOMO2 TMEM154 RPS29 KCNJ8 KMT5A ENKUR PDE12 LRTM2 ITGA4 ADAD2 SHC4 RBPMS GASK1A UGT2B15 EIF2S1 SUPV3L1 MIDN ARL6 SHCBP1L PACS1 SLC25A30 SETD9
MYL9 CCDC87 SLURP1 MAGED2 ANKRD13B OLIG3 CALHM3 SHOC2 MTA3 CENPU FOXP1 WBP4 SPAG16 GNB2 TNNT2 LYPLA1 CLPTM1L MFSD8 KRTAP26-1 SMIM44 JCAD SFMBT1 POLR1F LAD1 OASL
CBR3 GFUS ASB13 ATG5 GLP1R ADAM15 TBCD NDUFAF3 LEPROTL1 TRAPPC11 HEMK1 TSEN54 ZNF551 VPS11 SERPINB2 APBA2 OGN HDAC4 HAUS6 SH3BGRL TOX4 CEP57L1 BAG3 UBE2V2 PTPRK
NPAT TEX12 HOOK2 PDE8B MFSD6L ARHGAP10 MARCHF8 BAZ1B BRSK1 SOCS4 LRRC47 THOC1 NUP107 TSPAN5 PPP1R14C COPS4 CASS4 TAPBPL NEDD9 CDCP1 FNDC3A DMRTA2 PRDX3 CDK19 PLIN2
FERMT2 FOXO1 PRMT9 MTBP CYP39A1 ASIC3 NEIL1 NANS NUF2 TMEM38A SUPT16H CCDC169-SOHLH2 GAA VWF KISS1 BDP1 SEPTIN11 ELOVL6 TRIM36 TNFSF13 GULP1 SRPRA NUDT22 GOLT1A PKDREJ
RHOXF1 FAM217B NUMB ANKRD17 PARP2 TSPYL4 BAIAP2L1 SCNN1B IL17RA PRMT5 NSA2 PKN1 DDX52 PPM1J GLIS2 EGR3 HTR2B MARCHF10 GUCA1ANB-GUCA1A PLBD1 RFX1 DECR2 MED26 LRRC2 RHPN2
EMC1 WBP2NL COL6A2 SON SPATA6 SP6 KIAA0319L MEF2B NCF1 RBM26 AQP2 STAT4 AKT3 MIGA1 EMCN MYOM3 CHEK2 BNIP3L MAPK15 SERTAD4 SLCO2B1 CENPQ CLN6 PM20D1 JMJD8
SLF1 TACR1 OSBPL8 DMAC2L DOCK7 SOS2 AP1AR TRIM60 FABP1 DIS3L TENT5C MED8 GGT6 PCYT2 RUNDC3A CENPL CEBPA CD99 PRKD2 INF2 PSMC3IP SLC25A32 ITGBL1 TTLL13 SPARC
AOC3 OR12D3 KIF6 RNASEH2B TTC7A ALKBH6 ZBED2 CLIP4 TMSB10 EPPIN NTF4 CHAC2 TMEM179B LRPPRC CFAP45 CHURC1-FNTB SASH3 TSPO ETS1 KLF11 SCARF1 SLC29A4 ZNF687 L1TD1 PIK3C3
TRAPPC9 CUL9 PPP4R3B GTF2H4 TMX2 MAPK14 PTCHD1 PSMD13 SKAP2 TFRC ZMYM6 SIMC1 GUCY1B1 MIS18A RPRD1A UQCRC1 SLC11A2 PDAP1 GRINA IL25 LRATD1 POGZ TEKT3 SUPT7L IRGC
STT3B MMAB EIF4G1 PJA2 ZNF610 ODAD1 CDY1 SH3RF1 TENT5B RRN3 SLC25A4 AVIL TOMM6 NAIF1 CASR HSF2BP MED29 TEX46 DZIP3 SLC9B2 LRRC8E SRP14 ZNF700 TLR9 SLCO3A1
ELP3 POU5F1B IGFBP4 SNW1 KIAA1191 PCDH12 PARP14 PTGES3 CASTOR1 DYRK2 RAPGEF3 MEAF6 TMEM168 MON1B BLTP2 XYLB TAC1 SPATA46 MAP3K3 EXD2 MAP4K2 TRIP6 PXT1 ST6GALNAC2 TIMP2
LMO2 VSIG4 CMTM7 UBL5 XPC FARSB CTNNB1 PLA2G15 SP140 LTF FBXO9 REG3G STK32A BATF2 EPS8L2 TYK2 TPX2 LDB3 ANXA5 PRPS1L1 KLK10 KDM2B SLC52A2 BLOC1S6 PNMA1
TIMM8B HNRNPLL RTTN BIN2 ICE1 SLC6A2 MRPS21 CDADC1 SRFBP1 KIFBP ALKBH2 XIRP2 CCNB3 DNM2 CUL1 TCP11L1 OR2T2 MGAM TP73 PDPR KCNMB1 ZNF266 PSMC3 SC5D RNF123
SPACA7 REXO4 EIF5 RAB7A RCAN3 GOSR1 RAB11FIP5 ZNF652 PPIL3 KCNN2 EMILIN3 FRAT1 PDZK1 GCNT2 IZUMO4 RSPO3 DCT BCL7A CD86 IZUMO1 GTF2IRD1 CEP72 ZNF48 C1QTNF9B TUBG2
CETN3 CA12 DPY19L3 TENT5D BAG6 IFT122 TRPM8 ZRANB1 ADAMTS18 ATP6AP1 MRTFB SLFN5 SLC67A2 SLC7A11 SRRM2 UHRF2 ZNF133 SNRNP70 NUPR1 RNF170 NUP188 MYO9B MRPL43 MUC15 RPAP1
LMNTD1 CENPN ZNF85 NMUR1 MGMT SPPL3 ELF5 PRKRA TBCCD1 KRTAP5-3 SLC2A2 PANK2 SPATA31E1 TNIK MROH1 NAF1 FRMD4B DLL4 EIF2AK2 NSMCE3 MEN1 COL15A1 CSH2 ZNF839 PPIP5K2
GATA3 TIGD5 SATL1 DNAAF3 CAMK2B OR2Z1 BDH2 SMU1 MRPL13 IFFO1 GORAB PPP6R2 WAC FAM187B TXLNG MYL2 EQTN PAICS ARPC5L LRTOMT NRBP2 HCAR1 ACSBG1 CDK5RAP3 HAUS7
PRSS58 FLYWCH1 MBD5 DDIAS NCCRP1 PDCL LGMN NCAPG UMODL1 MORC3 RB1CC1 ATAD3C PUS1 CD55 RAB2B TIAM2 GNLY CNTN2 TTBK1 NDUFAF1 NFE2L2 FBXW10 ALPG ST3GAL3 MCUR1
PKD2L2 ITGB3BP ZNF770 CTRC INTS5 SOCS5 RHOT1 VIPR1 BYSL FHOD1 SIDT2 PITRM1 KHDC1L VCAN FPGT SNUPN ZNF117 RSRP1 APLF SUPT6H BTBD6 ZNF552 BBS2 DOP1B CRIPT
CCNYL1 EGR2 BRD9 SACK1H ZBTB21 TRAF7 GFI1 AK3 TLK2 HIP1 TIMM13 TMPRSS12 TIMM23 MAP7D3 ASAH1 PFDN4 COG5 NUP160 PNKP HEATR6 SHOC1 PRDX1 ZNF19 TTC17 CLCF1
APBB1 TNNI1 FUT7 HDHD2 TMEM128 SHBG SLC23A3 COA6 SOX12 MCUB SLC40A1 NFRKB PSMB7 TMEM67 SLC9A9 KLC1 ATP6V0A2 UBA1 ARFGAP3 ITGB1BP1 PPIL2 CDON QTRT2 NXT1 FER1L5
SRPX MED23 CYREN SEC23B PAQR8 OR10J5 ARL2 OGFRL1 LVRN SLC38A1 SEL1L2 SYNJ1 ARID4B SLC25A11 SIGLEC6 OR6K2 SMG8 SOX4 RPS9 GPRASP2 ATL2 DAPK3 MRC1 CLCN5 PHF19
HOXA3 WNT5A TFDP2 PLXNA2 DSC3 ADSS1 CENPW IMMT PHF1 HAUS8 OPLAH OVOL2 AVPI1 PLPPR5 FBP1 PIWIL2 KLK1 GARIN4 SEPHS1 CLPX EPCAM PBLD CHCHD1 SLC8A2 MECOM
CMC2 MTO1 SP100 POMP FIBP CCDC97 DNAJC8 NVL JADE1 IFT172 H2AX FYTTD1 AGXT2 CARD19 TMEM258 APOBEC3F TRAF6 DZIP1L AP2S1 PSME4 SYNCRIP SELE STAT3 CGB3 ERFE
TWF2 THOC7 IFI27 CPM RCAN2 EEIG1 TRIM16 CFAP410 NAPSA BIRC7 NR4A2 ABHD17B B4GALT7 ZNF608 IDE WDR90 NEDD4 UPF2 MAGEA9 TEDC1 LMBR1L PWWP2B OR51E1 SMARCD3 FAM169A
BPTF SCGB1D1 ZFP36L1 CORO6 YTHDF2 RNF4 PPP1R2B RPS6 ERVW-1 KAT14 B3GALT1 TNFRSF10D ESR1 VWA5A FOXD4 RSPH1 CLDN7 LIX1L SLC67A1 GTF3C4 CSNK1A1L M1AP EPG5 EVI5L PRDM16
SCGB2A2 CENPM MBD6 FASN AKR7A2 ZNF667 LHX4 PLEKHH2 WDR47 EFCAB12 FRS3 ZNF44 CLIC5 HLTF TRIM3 TAF15 BPIFB2 CHIA PLA2G1B POLR2F UMOD EMC2 YTHDF3 WHRN EFCAB7
AKT1 CC2D1B ATP6V0B CCDC63 COG2 OR13A1 PBX4 UBE2Z LOXHD1 TEX14 CPSF6 RNF212 COQ5 CYP19A1 MTIF3 TOM1L1 GADL1 TMEM25 GPRC5C NEURL4 RSPO1 FCN1 BRD2 DAPK1 PKN2
QSOX2 TRIM69 SPANXD CLN3 AP3M1 TMEM107 PIH1D1 COA7 UPK1A MTR HPS5 NDUFA3 MCTP1 CDY2A ALCAM CCRL2 SYTL1 U2SURP BBC3 TOR1B C1QTNF7 RETREG2 THEMIS2 ZSCAN29 FRAS1
ATG4A ETFBKMT XAF1 CPEB1 CSTF2T ABCE1 RFX6 UBAP1 RLIM DNAJB8 NRIP3 HEXIM2 KDR SDK2 CST9L DNAJC10 ILDR1 HAVCR1 MOB2 MT1H TTLL6 CAB39L PPP2R1B ZNF91 ZNF12
CCDC70 MSI2 FBXL8 CDK8 STPG3 CES4A S100A9 NRF1 PLAAT3 FGF22 DEFB106B PHLDA2 BSPRY COBL HSD17B12 APH1A SLC39A13 FAM110A SMIM22 CHCHD3 TXNL4B TEX55 NUDT18 LPCAT3 KLHL14
SFRP4 LDHA CPEB3 SAR1A ERLIN2 CCDC134 SLX1B ESCO2 COMT AKAP14 CAAP1 CTRB2 THBS1 PAAF1 USP44 PSMD2 MGA ADAM30 NR0B2 TCEA1 KCNK1 H1-0 ACOXL TIRAP DNAH17
KIF3B SLC38A7 PROS1 SHKBP1 NBEA IL15 EDDM3A ANP32B PDE11A ZNF334 PPCS TIMM17A DEUP1 CSAG3 SLC6A12 RPL31 USP8 TSEN34 ERH MMS19 BBOF1 P2RX4 ZNF510 METTL5 ALKBH8
TTC29 KLHL7 HLF AAMP GGA1 RPS8 RAB18 NAT8 SSBP3 CUL4B PLEKHA1 GPR17 SPTY2D1 USP38 NOP14 PARD6B PDGFC IRAG2 USF1 CEP76 EIF3J ZC3H4 SMYD3 EPHA6 DENND4C
GTPBP2 CLDND2 TTPAL ZDHHC21 FZR1 AAMDC EIF3D RGS5 PRKAA1 BRCC3 TERB2 SPTLC1 PTER IDO1 RELL1 BMERB1 HDLBP KRT23 CCDC33 KMT2A MEIS2 GORASP2 UBR5 EFCAB10 NLRX1
STIM2 TRIB1 PSEN2 ZNF843 PRMT2 RAB3GAP1 APOL6 REXO2 ZNG1E XCL1 SLC35A3 CSPP1 PARP9 TMEM45B MOCS3 ZFP42 DGKE MED13L OR6B1 CEP44 OR6Q1 RAD50 GOT1L1 FOXI1 SRPX2
LIN7C TMEM39A SPTSSA ACOT9 ZFYVE26 BARX1 BTBD1 BANF1 SLC35E3 D2HGDH PLEC SF3B6 H2BW1 ZNF596 AGBL3 ACTN1 PRND CSRP3 BCL2L13 NOP53 ARHGAP26 DDHD2 ANP32A RPS15A RBSN
PLAAT5 CSDE1 ABR ZFR IDH1 GALK2 RBBP4 GPN2 ZNF221 NMBR NAA40 TGIF2 C2CD3 LARP1 ANKRD16 RNLS OVGP1 CSNK1E STK25 POMT1 KRT8 TTBK2 DLX3 UNC93B1 SOX15
LRRK2 RABL2B MYO7B ORMDL3 RPL8 IFI30 ZNF709 ZC3HAV1L CLEC1B MGAT4B NFX1 ENPEP RPS24 ZBTB4 GSC ILF3 RAB37 CST3 SMUG1 SP3 PLAC8 CRB3 EIF3L ACE2 AFG2B
ZYG11B GRIK3 HPSE2 KL VAMP3 FLACC1 IQCE THADA PARK7 ST7L CDK12 OR7A5 MKS1 PM20D2 TMBIM1 SAMD4A MYDGF SH3BP5 CFAP65 FAM162A ZKSCAN8 IL2 NDUFB4 GDI2 RGS4
EIF5AL1 KAT2A SYTL5 PPM1E LYSMD3 CEP85L EIF3C SCAPER TM7SF3 SIRT2 TOM1L2 CTAG2 RCOR3 SHISA2 ZNF544 SYNJ2BP AMMECR1 ADAMTS13 CYB561A3 HDGFL2 MUC4 TTC4 ARMCX1 RAD51D SHARPIN
LHX8 ESCO1 CYBRD1 LRRN4 DPY19L4 KIRREL1 PDXP DNAI1 RIPOR2 SPATA2 FAM50A SLC17A5 COMMD8 MCM10 SLC45A3 PFKFB3 CNTN3 GIMAP6 UHRF1 UBQLNL DMKN ACYP1 XXYLT1 ZFY EGR1
CASP5 IGSF8 BRD8 MIA3 UBE2E2 MPG LFNG TNFSF10 DNTTIP2 TSC22D4 CES2 PAMR1 TRIM46 GATB THBS2 DRC9 MLLT6 DCXR ZNF181 TMEM207 HMCES ZNF736 OR52K1 UPK2 TRIML1
LHX2 MRPL23 FLT4 SSU72 ZNF768 CNOT9 COL14A1 KANK4 RSPH6A MASTL EHHADH PML PCSK6 SEMA3C SUN3 EPPK1 SMCP ACTG2 SMPDL3A CFAP61 ARL4A TMEM192 CBX2 CDNF IFITM3
AKAP8L TESK2 ALDH3A2 SLC25A13 TMEM68 TP63 BLTP3B GBA1 PRMT1 NIFK IL20 LYAR KLF5 MYADML2 BRDT TMEM163 SLC41A1 POLR2J2 RIC8A CCDC59 MAGEB1 ST13 EDN1 ADO LDHD
GDPD3 BRS3 ANKLE2 RAB27A CNTRL TBC1D17 SLC2A6 EP400 TCIM TNFRSF9 ART3 METAP1 LIMK2 GLRX5 GSKIP SIRT4 CSF3R TMEM167A SELENOO CLASP1 CIB4 ERMARD ARHGAP12 TSPAN15 STMN1
ZNF235 APOBEC4 NUP153 AK2 ARHGAP8 NKD2 GAPT OR7C1 MRPS18A PTMA MSL2 TUBG1 UCHL5 ARPC1B CIAPIN1 YPEL1 DGKH DNAAF11 TAOK1 IFIT1 KGD4 PKD1L1 OGA UNC45A DDX42
HDGFL1 ATP6V1D ART5 MAP10 JMJD7 ARF1 AHNAK SEPTIN4 NOL3 UBXN1 DERPC MORC4 DET1 SET ELOA QSER1 BRCA1 PFN1 MAGED1 MRPL44 DNAJA1 PABPC5 VEGFC PPY ABI1
NTMT1 MAGEA6 ANHX STAT1 ZC3H15 SLC41A2 GSDMD TEX35 GSK3B GSTZ1 IRF9 OSBPL6 H2BC13 CSF1 SH3D19 STAC2 LRRC45 AATF OTOG GGT5 RBM34 EGLN3 RPS25 TSTD1 MMP11
H3-3B FXYD3 VPS54 CALCOCO2 SOHLH1 MSANTD1 PDE4D ZXDA KCTD18 SPCS1 ALMS1 SEMG1 POLR3A NRM SNX17 TBCE H2AC25 PHYKPL DCAF4L2 RGL3 RFX7 TMEM64 APOL3 SLC12A9 BARHL1
PDIA6 A1BG CCZ1B EXT2 FASTK GLRX2 PPT2 OR51G1 HLCS KCTD19 LIPF MTMR9 ADAM2 PARN TNFAIP2 ZKSCAN3 GGPS1 NDUFA13 LIMS3 PDSS2 SETD5 FHL2 FSIP2 CRAMP1 RPS23
TRA2B COL5A3 ACTL7B EIF4E PGM3 FUT5 PTK2B SRCAP HDDC2 EGFL6 WNK4 RNF133 PLCH1 HACD2 SERINC1 ARHGAP33 CTCFL SLC16A10 ZNF529 CPA5 SLC22A15 FXYD4 MORF4L1 SENP7 ZNF625
SMARCC1 OR52E8 CTNNBL1 ESRP1 TRIM10 TOPORS BHMT CRYGB TAF11 HOXA7 DNAH2 RRP15 ZNF575 PPIB FHL5 MED4 SLC30A5 ZNF333 NUSAP1 PFKP SNAI1 SMC1B TRAPPC12 SDR42E1 ALAS2
BOLA2B RCC1 PLAAT1 FBF1 MUC16 ATP8B1 TUBGCP6 ZNF273 FER1L6 CA7 MNX1 KLF4 DDX18 ADCY10 ALAD ULK3 AHI1 AKR1C1 LSM6 KIAA0586 GDPD5 ACOX3 POMT2 ADRB3 VIPAS39
RPN1 DPH7 ACTR6 TBC1D5 SESN1 HPD PHKG2 SUMO1 WASF1 THUMPD3 SELENOT MRPL41 DCTN4 CELA3A TTC3 CSTF2 MED31 FGF9 MOGAT1 PLA1A ERAP1 AKAP8 ANLN WSCD2 ARMCX6
TTLL9 ETS2 ELMOD1 ANXA6 BTC PTGES ZNF398 SNAP91 ZNF785 XRCC3 P2RY1 FAM170A ROPN1B SUSD3 RSBN1L TGFBI DCP1A MORN3 TSPYL6 ZNF705B RFWD3 SNX5 SPMIP10 ANKRD13D ADPRM
ACSM2A ITPR1 MRGPRF KCNS3 FCGR3B RAB5A MICOS10 MGAT4C RDH13 GRHL3 MS4A12 NCOA7 SPACA5 STARD5 GSTM2 RPL27 ALKBH7 CCDC32 PCM1 IL6ST CAMTA2 SLC31A1 CYLC1 BCOR DUSP6
SGSM2 ZFYVE16 SDR9C7 DLGAP2 ATAD2 GSTA3 ARFGEF1 RPS10 ID1 EGLN2 PIWIL4 DMD SPRR1B BTG4 LSMEM1 TMEM117 KRT17 LDHAL6B RMI2 TAC4 RRAD IKBKB ZDHHC13 DDX19A SCO2
PPP6C CCT3 APEX1 TRIM24 GLTP CXXC1 ACIN1 ATP5MF GSTM3 HMX2 GLT8D2 GAL3ST1 KMT2B PMEL ATL1 WWTR1 ZC3HAV1 PPP1R36 OSMR SRSF10 FARP1 CLIC3 F5 TBC1D13 CD274
HS2ST1 RFC3 IL7R TMT1A RPL22 YIPF5 TC2N OXTR CCNQ ZNF254 GARIN1A CNN2 NPY1R CFAP52 TNKS HTRA4 ZNF658 ENTREP1 MYC SYCP1 CYB5R1 NFIB PERP PITX1 DTL
CCNI POLR2A AXDND1 REEP1 SLC60A2 LUM TOP1MT ARHGEF10L STC2 TGFA RAP2C RPS3 INO80 BMX TPGS2 TPTE SLC22A12 CA5A PRUNE2 PFN4 LZTS2 GMPR2 CLEC1A MGP CHDH
ILKAP GCNT1 OR7D4 TSPAN6 DNAAF6 CRYBA2 RPS15 TMEM44 WDR73 SLC25A2 EFHD2 ZNF347 CD24 ZNF691 LY6K TBC1D23 GLT8D1 ARV1 MTA2 XPNPEP2 OR2AT4 CKAP5 RBFA FAM120A PLEKHA7
UGT1A9 BZW2 BCKDK CDKL3 SUCLA2 LYPD3 ANAPC7 HMGXB3 DHX38 ANXA3 CALCA TGFB1I1 GPR20 TARS1 TMEM234 CLTCL1 TTLL3 SLC7A9 FREM1 HSD17B4 PAPOLB PPP4R3A ZNF16 HSPB1 SGMS1
CIMAP3 CD209 POPDC1 ZNF26 CCDC6 SPO11 PHACTR3 DNAH7 RNF135 PFKL SERTAD1 SLC25A6 PCNP SLC22A2 PRMT6 QPRT PDK4 LARP4 PIKFYVE NPDC1 MAOA ZFP69 ZFP41 UNK ABL2
ACVR1B KDM4C UBR2 PON2 TP53TG5 IQGAP1 ALDH1L1 SLC19A1 AUH SLC16A11 AKR1C8 CUX1 SGK1 DYNLT3 LRP12 KARS1 ZMYND15 UQCRH RAB4B SBF2 POLR3C ZNF585B GOLGA7 ANO4 FKBP14
ZNF135 USP42 ZNF345 CSH1 TSHZ3 DISP1 KRTAP3-2 MCM4 HSD17B3 KDM1B FAM76A RPS3A THRA KYNU ASZ1 GPRC5D MOV10 DBNDD2 SSMEM1 MMADHC CEND1 SLC44A5 CCDC182 KCTD11 GUSB
STRBP IQCF1 ALDH1L2 ACR NDUFC2 MEMO1 CCND2 DPH2 PPP1CA GTF2F2 GHRL PPP1R18 RXFP1 TMEM208 NOP16 GIMAP7 HSPA1A PERM1 RPLP2 KBTBD12 BBIP1 WSB2 MAN1A1 HECW2 APOBR
SUMF2 NUP62 SKIDA1 RBM41 TRADD HBG1 APLP2 SH3BP2 ADGRF5 GTF2H3 PHLDB2 ESYT3 WDR93 RIPOR1 DEPDC4 PSAPL1 RPL36A YPEL5 DMAP1 MIB2 GABARAPL2 RBM7 PTX3 ITGAV DEFB4B
RAB3D SOX10 SLC6A19 LRRC57 SPAG7 PPP1R9B B4GALT2 DHX9 TPM4 SMC6 GOLM2 RANGAP1 SURF1 SARDH NUDT5 EPS8 MIOX GRPR GORASP1 ZNF511 DYSF HYLS1 PTBP1 LAMP3 ATPSCKMT
DNAJA4 RANBP3 ZNF502 BEX2 CELA2A HMBOX1 RRM2B CDC23 CAPZA1 CRISP3 CSNK1G3 HIPK2 NFKBIZ HPGD ENPP2 MB21D2 NPEPL1 DQX1 LTN1 FTSJ3 NOC2L TMC1 XPA RNF103-CHMP3 ANGPT2
SCO1 TIMM9 ADGRG6 DIAPH3 ZBTB18 PAQR5 SPINT1 ZNF530 ARSA PALB2 FBH1 EIF4E2 RPL37A HELQ OR2A5 SMARCA1 MRPL36 TRPM6 RFX3 CERT1 HPX PALD1 ERBIN PZP ATP6V1H
BTBD7 ISG15 PIGH FAT2 CFAP91 SESTD1 HMGN5 SFXN1 BOLL ZNF485 RC3H1 COLGALT1 NDUFA10 IARS2 ASMTL TOMM22 TMEM115 CYP2A6 DIDO1 TYW3 DCAF7 EVL AFF4 SLC4A3 L3HYPDH
ASXL1 NEIL2 TRIM62 PIP4K2A TTPA CIP2A KLHL11 MAP1LC3A EDN3 ZNF420 HMOX1 GGCT TMA16 BCL2L10 ODR4 FBXO7 SLC61A1 VPS35 SLA2 REXO5 DRC7 SLC30A3 KRT16 CCAR2 DNAJC21
KLK5 RSPH10B PSME3 CRTC2 CREBZF MARF1 ZC3H7A PELP1 CPXM2 BTN2A1 MMP19 RCC2 WNT10A DNHD1 TENM4 MTTP POLR3B SBSN FEZ2 COL18A1 DNAJC16 HOXD1 SLCO1B1 CTBP2 RNF125
NDUFS8 LLPH RNF144B SLC4A4 MMS22L TMEM167B GADD45A SLC5A3 FOXM1 IYD DEFB127 AP3B1 BAG2 TRIM22 RSL1D1 CCIN PLK3 CATSPERT HTR1B NEK8 RGMB ATP6AP2 LRPAP1 SNX8 YAP1
TMEM198 ETV2 GPR18 MPST MSMO1 OCRL UAP1 HSD11B1L PEMT MRPS11 ATP2A2 BSND CWC27 POLR2K CCND3 NELFA HSD17B2 RFX5 RAB12 CWC25 ZNF614 CLIP3 NOL7 RABEPK SLC35G1
ASL ICE2 CLNS1A KRR1 FANCB PI4KA PABIR3 ZNFX1 MYO9A SPTLC3 DPM1 CLDN10 ZMYND10 HTR7 ZDHHC18 GRB14 FOXRED1 DUS3L NPC1 NEU3 AK7 SLC30A6 MRPL17 HNRNPDL METTL1
NUP58 FBXW7 ZNF227 IGDCC3 NCS1 RBMXL3 TTYH1 AEBP2 GDAP2 CRACD PTPN11 ANKRD46 VWA5B1 CD151 CALM3 WNT7B BLOC1S3 VPS18 OVCA2 EPN3 NME5 SAE1 FZD2 LAMTOR2 FSCB
TAC3 CCDC88A TGM3 LPAR6 TTC1 LAPTM4B ERBB3 NPM1 KPNA6 MYEF2 GPAA1 KIF9 SUPT3H ADAM21 AP3S1 CARD14 OSBP2 HKDC1 HSD17B11 CHMP2B PCDHB16 COA3 TOB1 UNC50 COPE
XPNPEP3 CEP170 SQSTM1 PRSS50 CRYZ YIF1B ANKRD44 ARGLU1 ANKRD20A1 ARRDC3 TADA2A HMGN1 TCTN3 CALHM4 HSPBP1 ANKRD49 H2AP SLC68A1 SENP1 RAD51 RRP7A ING5 TPRN OR2H1 PDK2
TTC39C CDK5RAP2 KHDRBS3 TSHZ2 PHLPP1 LUZP4 AK4 PRKDC PABPC4 SSR1 IPO11 BCKDHB ZMYM5 ATG10 AGBL5 COLEC12 DGKD LYZL1 RAB15 HSPB7 SAP30BP CHMP7 TMED7 MS4A7 TMEM80
MMP12 FABP5 CDKN1C NRP1 SCYL3 GAPVD1 HID1 DENND5B KBTBD3 MFSD2B RGS7 ZFYVE1 POP7 ELAVL1 PRSS8 BUB1 RFC2 MRPL52 VGLL1 RBPJ ITGB8 RADIL MICOS10-NBL1 GALE SNRPD2
ATG101 SPX TMEM165 PIGL BPNT1 HIPK1 CUTA LAMTOR3 SEL1L3 MEIS3 UGT1A10 KLHL28 RETSAT RHCG TIMM8A SZT2 ASAP2 FRK SPON2 NCOA1 ANGPTL1 RNFT1 PSG9 ISM2 METTL23
PDLIM7 KIAA1217 AK1 ELOVL7 BMP4 OR9K2 ST14 ASXL2 MOV10L1 RPL29 CDIPT TTC21B SSX2 AQP8 MDM4 ASCC1 VTCN1 SYTL4 PAIP2 BRIX1 SLC35B2 OR10C1 ZNF225 CDCA5 RFX4
RXRA HINFP STRIP2 FAM193B KRT33A HHEX GCM1 KDM5C RC3H2 YIF1A BBS5 WEE1 GIMAP2 SUSD2 AIFM1 NOD1 CHD8 HORMAD1 SERINC2 ATP5F1A FXYD2 KRT72 KRT6A PPP1CC A2M
CSF1R INMT POLL KANK2 HDAC11 MTERF1 CHAMP1 SEC14L1 SPIRE1 CD9 SRARP ELOB ZSCAN5A TRABD KTN1 ATG7 TGM1 RHEB COX4I2 MTCH1 INSIG1 LARP1B PRPF8 ATG4C KCNJ11
CCNP SLC1A6 RARS2 LCP2 HECA GRAMD2B RGS2 MYBBP1A KCNQ1 ZNF43 UTP4 SLC48A1 PDE1A ZFP1 HEPACAM2 SECTM1 ACER3 CYSLTR1 P2RY14 PPP3CB CHPT1 SLC4A7 ABHD17C KCNT1 PGAP2
RNF25 FARP2 RAB11FIP4 ZNF430 PLSCR3 TRPV4 ATP13A1 PEF1 THOP1 LRRC37B HOMEZ CENPX AARS1 CDIP1 EVC2 LYPD4 LRP6 GARIN2 ANXA8L1 KIF23 EMD TRIM40 RAB34 MDH2 WASHC4
SLC17A3 BEND4 ZNF432 ANXA2 CNTN4 KRI1 IL37 EDEM2 TARM1 LOC102724023 WIPI2 SLC7A7 RFPL4B GPX3 MED7 SNN AGFG2 PCTP TBX6 EAF1 RINT1 ZNF546 ABI3 PRSS23 DEFB123
PAPSS1 SFXN4 CYP4F2 INTS2 SIL1 EZR MCOLN1 PRDM14 FGFR4 TMCO1 MAT2A MARCHF7 IFRD2 TINF2 MID1IP1 PPIP5K1 USP1 ZNF41 SRSF8 SNX24 FGFR1OP2 GDAP1 SLC39A2 ATP6V0A1 TTK
ZDHHC12 NGDN METTL13 VTI1B COPS5 CDH2 SYCE2 TTL TSC1 SLC22A7 DGAT2 ZSCAN22 SLC1A4 RWDD1 RFXAP GUCY1A1 TLR3 GSK3A CYP4F8 DBF4 RPS6KB1 SLC35D1 ZNF22 CDCA3 USP19
STPG1 NOXRED1 SMAD2 PIP4P1 TMEM70 FZD6 ATP9B UGT8 ZNF569 CDK20 IFIH1 IFT70A NHERF1 HMGB2 HFM1 BTRC MSRB3 DPP9 STAU1 RGS3 SPEF2 CEP97 SFTPD PLPP7 CDC42BPA
GCC2 USP18 PUS7L ZNF394 PYGO2 HTR1D PGF ZNRF4 ESYT1 XK ZNF77 RANBP3L ALDH8A1 NEMP1 RPL36AL RPTOR ABLIM1 SLC4A11 MCM7 GOLT1B DNTT SLC27A3 ANP32E MAFK MPHOSPH6
TMEM86B MOCS2 DNAJB6 NCAPH TP53 UBOX5 OR52I2 WIPI1 RANBP6 PRKAR2A ATPAF2 DDC MOCOS COPG1 SUGP1 CCDC13 CYP2C9 BSPH1 KIF4A IMPDH2 PRELID2 MKNK1 OSTC ATP13A3 APOL2
MMP26 CAMSAP1 ATP8B3 MAP2K4 CDK14 RFK XPR1 SEC14L2 OTULINL GJA4 BMAL2 ZBTB35 CHST2 SULT1C4 EFCAB3 ARHGEF15 ARMC6 CNOT8 ENO2 ZNF577 SEMA3F SNRPE ADPGK ANAPC13 CARD8
ARFGAP2 WDR5 CTSL USP39 TRIM37 GPX4 TGIF2LX MTX2 ORMDL1 IPO5 TADA3 NFIX OGFOD1 ANKH RHBDD2 ADRA2A SYCE1 PSG11 LNPEP MSLN SCAF11 GTF2B RUBCNL CANX OLAH
TUT1 INHA STK38 MPC1 FN3KRP FBXL13 HGS CDC14A BPIFB1 PIGB AFF2 COQ7 SLC27A2 MSR1 FBXO33 DNMBP RASA3 TOGARAM1 TMEM161A CASP1 HOXC10 ANKRD37 UTP11 TAF3 SLC26A2
METTL16 KLHL5 KIFC1 SRSF3 POLDIP2 GRB7 EFCAB5 PMEPA1 DCAF16 S100A4 TPRG1 LMAN1 DGLUCY AVEN UBXN10 PDGFRL TATDN3 MTFMT RNF39 IKBKG DNPH1 CCM2 AP1S1 ADAM11 VAMP7
SFSWAP LYRM9 GLCCI1 SEPTIN14 REEP6 SENP5 ADIPOR2 ZNF846 GPANK1 DSE PLEKHO1 HNF4G VPS16 LBX1 DEFB107B ANO10 C2CD2 PFDN5 NDNF DOK5 PHF20L1 PLPP5 ADAMTSL4 RNF126 ADCY4
ZNF605 PRRG4 TMEM138 MTHFD2L HOXB8 PRKAR1B IL1RAP HMOX2 PTGS2 TRAPPC13 DNAJC4 CCN2 HS6ST2 NEGR1 ATXN3 KRT33B LETM2 MTDH FN3K SMOC2 RSPH3 EOGT FMO5 TOE1 RHOF
ARFIP1 CDKAL1 PSMA8 HOXB3 VEZT DGCR8 NUBPL DEPDC1B LRRC8C NR2F6 TRIM14 SNX10 NANOS2 SLC39A4 ARF4 PPRC1 IL17RB ZNF331 PRRT2 SLC25A23 OR2L2 PCCB ATP2C2 CXCL8 ADAM20
SLC8A1 EEF2 MAGEA12 RIBC1 SOX13 USP12 ETV1 UHMK1 KDM2A UPK1B UBASH3A RLN2 OR4M2B DNAH3 DPP4 HSD17B6 KCNK10 CFAP100 BCAP29 SPCS2 SINHCAF ABHD10 CLEC10A ATOSA LRRTM3

Gene list: UROGENITAL SYSTEM
